positive regulation of bile acid biosynthetic process
Gallus gallus, Gene Ontology annotations

Any process that activates or increases the frequency, rate or extent of the chemical reactions and pathways resulting in the formation of bile acids.

Identifier: GO:0070859
Synonyms: positive regulation of bile acid anabolism; positive regulation of bile acid biosynthesis; positive regulation of bile acid formation; positive regulation of bile acid synthesis; up regulation of bile acid biosynthetic process; up-regulation of bile acid biosynthetic process
Parent terms: is a positive regulation of steroid biosynthetic process; is a positive regulation of small molecule metabolic process; is a regulation of bile acid biosynthetic process
Regulates: positively regulates bile acid biosynthetic process
Aspect: biological process
Evidence codes: IEA electronic annotation

Genes annotated directly (2):
- NR1D1 (nuclear receptor subfamily 1 group D member 1): involved in, IEA
- STAR (steroidogenic acute regulatory protein): involved in, IEA
